Phenotype: primary motor neuron
Organism: Danio rerio
Source: ZFIN single-gene phenotypes, by affected structure or process
Aspect: zebrafish anatomy
Motor neurons that arise during the first day of development.  Primary motoneurons have larger diameter cell bodies and axons than secondary motoneurons and are positioned more dorsally and medially than secondary motoneurons. Primary motoneurons are present in a single bilateral pair of clusters in each spinal segment and innervate axial muscle fibers in the corresponding pair of myotomes. Axons make a conspicuous loop around the Mauthner axon before entering the ventral root.
Identifier: ZFA:0009244
Synonyms: primary motoneuron
Parent terms: is a motor neuron; is a primary neuron
Child terms with annotated genes: MiP motor neuron (14); RoP motor neuron (8); VaP motor neuron (5); CaP motoneuron (75)

Genes whose perturbation gives this phenotype (50):
- appb (amyloid beta precursor protein b): (axon increased branchiness) AB + MO5-appb ZDB-PUB-130722-16
- asah1b (N-acylsphingosine amidohydrolase 1b): (axon collateral decreased branchiness) WT + MO1-asah1b ZDB-PUB-120702-10
- atl1 (atlastin GTPase 1): (axon branched) WT + MO1-atl1 + MO2-atl1 + MO3-atl1 ZDB-PUB-101018-16
- ccndx (cyclin Dx): (decreased amount) WT + MO1-ccndx ZDB-PUB-160622-9; (decreased amount) rw0Tg + MO1-ccndx ZDB-PUB-160622-9
- col15a1a (collagen, type XV, alpha 1a): (axon shape) WT + MO1-col15a1a ZDB-PUB-080306-3; (axon decreased length) WT + MO1-col15a1a ZDB-PUB-080306-3
- col15a1b (collagen, type XV, alpha 1b): (motor neuron axon guidance decreased process quality) col15a1b<sa12573/sa12573> ZDB-PUB-160305-13; (motor neuron axon guidance decreased process quality) col15a1b<sa12573/+> ZDB-PUB-160305-13; (motor neuron axon guidance decreased process quality) AB/TU + MO2-col15a1b + MO3-col15a1b ZDB-PUB-160305-13
- disc1 (DISC1 scaffold protein): (increased branchiness) WT + MO5-disc1 ZDB-PUB-110901-1
- disp1 (dispatched RND transporter family member 1): (axon decreased amount) disp1<tf18b/tf18b> ZDB-PUB-970210-11; (axon disorganized) disp1<tf18b/tf18b> ZDB-PUB-970210-11; (axon morphology) disp1<tf18b/tf18b> ZDB-PUB-970210-11
- epas1b (endothelial PAS domain protein 1b): (decreased amount) rw0Tg + MO1-epas1b ZDB-PUB-160622-9
- fbxo5 (F-box protein 5): (decreased amount) fbxo5<x1/x1> ZDB-PUB-130514-1
- fmr1 (fragile X messenger ribonucleoprotein 1): (GABAergic neuron increased amount) fmr1<hu2787/hu2787>; ml2Tg/ml2Tg ZDB-PUB-221122-14
- foxc1a (forkhead box C1a): (axon guidance process quality) foxc1a<p162/p162>; ml2Tg ZDB-PUB-150212-4
- gan (gigaxonin): (axon irregular spatial pattern) AB + MO1-gan ZDB-PUB-190911-9; (decreased amount) gan<zf3428/zf3428> (AB) ZDB-PUB-190911-9; (axon decreased distribution) AB + MO1-gan ZDB-PUB-190911-9; 2 more
- gata3 (GATA binding protein 3): (cell division increased occurrence) gata3<sa0234/sa0234> ZDB-PUB-180418-32
- gli1 (GLI family zinc finger 1): (axon misrouted) gli1<te370a/te370a> ZDB-PUB-990525-4
- isl1a (ISL LIM homeobox 1a): (decreased amount) ml2Tg + MO3-isl1a ZDB-PUB-140826-11
- kars1 (lysyl-tRNA synthetase 1): (axon decreased diameter) kars1<omf1/omf1> (NHGRI-1) ZDB-PUB-210629-14
- l1camb (L1 cell adhesion molecule, paralog b): (axon extension decreased process quality) AB + MO3-l1camb ZDB-PUB-190308-14; (axon extension decreased process quality) AB + MO4-l1camb ZDB-PUB-190308-14
- lamc3 (laminin subunit gamma 3): (shape) mi2001Tg + MO1-lamc3 + MO4-tp53 ZDB-PUB-180209-2
- las1l (LAS1 like ribosome biogenesis factor): (morphology) WT + MO2-las1l ZDB-PUB-140513-315
- loxa (lysyl oxidase a): (axon decreased length) WT + MO2-loxa ZDB-PUB-080512-9; (neuron projection decreased amount) WT + MO2-loxa ZDB-PUB-080512-9
- lpin1a (lipin 1a): (decreased amount) AB + MO2-lpin1a ZDB-PUB-210120-2; (neuron projection decreased length) AB + MO2-lpin1a ZDB-PUB-210120-2
- musk (muscle, skeletal, receptor tyrosine kinase): (axon morphology) musk<te314b/te314b> ZDB-PUB-970210-34
- myf6 (myogenic factor 6): (axon morphology) WT + MO4-myf6 ZDB-PUB-080306-21; (axon morphology) WT + MO2-myf6 + MO3-myf6 ZDB-PUB-080306-21
- neo1a (neogenin 1a): (decreased amount) WT + MO2-neo1a ZDB-PUB-040415-3
- nexmifa (neurite extension and migration factor a): (morphology) nexmifa<zf3749/zf3749>; ml2Tg ZDB-PUB-220419-20
- nkx6-1 (NK6 homeobox 1): (axon branched) AB + MO1-nkx6.1 ZDB-PUB-070330-34; (axon decreased amount) AB + MO1-nkx6.1 ZDB-PUB-070330-34; (axon decreased length) AB + MO1-nkx6.1 ZDB-PUB-070330-34
- nkx6-2 (NK6 homeobox 2): (axon branched) AB + MO1-nkx6.2 ZDB-PUB-070330-34; (axon decreased length) AB + MO1-nkx6.2 ZDB-PUB-070330-34; (axon decreased amount) AB + MO1-nkx6.2 ZDB-PUB-070330-34
- nop56 (NOP56 ribonucleoprotein homolog): (axon increased distribution) nop56<sa12582/sa12582> ZDB-PUB-220827-10; (axon spatial pattern) nop56<sa12582/sa12582> ZDB-PUB-220827-10; (axon decreased branchiness) nop56<sa12582/sa12582> ZDB-PUB-220827-10; 1 more
- notch1a (notch receptor 1a): (morphology) notch1a<b420/b420> (AB) ZDB-PUB-010813-2; (axon branchiness) notch1a<b420/b420> (AB) ZDB-PUB-010813-2
- noto (notochord homeobox): (decreased amount) noto<n1/n1> (AB) ZDB-PUB-010927-4
- pcdh18b (protocadherin 18b): (collateral sprouting decreased process quality) os26Tg + MO4-pcdh18b ZDB-PUB-140224-37; (has fewer parts of type primary motor neuron neuron projection) os26Tg + MO4-pcdh18b ZDB-PUB-140224-37; (neuron projection decreased branchiness) os26Tg + MO4-pcdh18b ZDB-PUB-140224-37
- pgk1 (phosphoglycerate kinase 1): (axonogenesis disrupted) WT + MO1-pgk1 ZDB-PUB-170421-4; (axon terminus swollen) WT + MO1-pgk1 ZDB-PUB-170421-4; (axon decreased length) WT + MO1-pgk1 ZDB-PUB-170421-4
- pld1a (phospholipase D1a): (branched) zn1Tg + MO1-pld1a ZDB-PUB-090429-1; (branched) y1Tg + MO2-pld1a ZDB-PUB-090429-1
- plxna3 (plexin A3): (axon spatial pattern) plxna3<p13umal/p13umal> ZDB-PUB-160811-6
- pnx (posterior neuron-specific homeobox): (decreased amount) WT + MO1-pnx ZDB-PUB-030319-2
- psenen (presenilin enhancer, gamma-secretase subunit): (irregular spatial pattern) WT + MO1-psenen ZDB-PUB-060210-19
- racgap1 (Rac GTPase activating protein 1): (spatial pattern) racgap1<ta52a/ta52a> ZDB-PUB-160625-7
- rest (RE1-silencing transcription factor): (increased amount) rest<sbu29/+> ZDB-PUB-160909-3; (structure) rest<sbu29/+> ZDB-PUB-160909-3
- scn8aa (sodium channel, voltage gated, type VIII, alpha subunit a): (decreased functionality) scn8aa<mi130/mi130> ZDB-PUB-100317-26; (decreased functionality) scn8aa<mi89/mi89> ZDB-PUB-100317-26
- sema4c (sema domain, immunoglobulin domain (Ig), transmembrane domain (TM) and short cytoplasmic domain, (semaphorin) 4C): (spatial pattern) ml2Tg/ml2Tg + MO1-sema4c ZDB-PUB-220827-15
- serpine1 (serpin peptidase inhibitor, clade E (nexin, plasminogen activator inhibitor type 1), member 1): (axon decreased length) serpine1<zf3500/zf3500>; fdu101Tg (AB) ZDB-PUB-201120-78
- smn1: (axon decreased length) ml2Tg + MO1-smn1 ZDB-PUB-170421-4; (axon terminus swollen) ml2Tg + MO1-smn1 ZDB-PUB-170421-4; (axonogenesis disrupted) ml2Tg + MO1-smn1 ZDB-PUB-170421-4; 3 more
- smo (smoothened, frizzled class receptor): (axon disorganized) smo<hi1640Tg> ZDB-PUB-010814-7; (axon disorganized) smo<hi229Tg> ZDB-PUB-010814-7; (decreased amount) smo<hi1640Tg> ZDB-PUB-010814-7; 4 more
- snap25a (synaptosome associated protein 25a): (increased amount) snap25a<sbu82/sbu82> ZDB-PUB-160909-3; (structure) snap25a<sbu82/sbu82> ZDB-PUB-160909-3
- sox2 (SRY-box transcription factor 2): (increased branchiness) ml2Tg + MO7-sox2 ZDB-PUB-200422-124; (decreased length) ml2Tg + MO7-sox2 ZDB-PUB-200422-124; (decreased length) sox2<zf3399/zf3399>; ml2Tg ZDB-PUB-200422-124; 2 more
- spast (spastin): (axonogenesis process quality) AB + MO2-spast ZDB-PUB-120514-4; (axon morphology) AB + MO2-spast ZDB-PUB-120514-4
- tal1 (T-cell acute lymphocytic leukemia 1): (cell division increased occurrence) tal1<t21384/t21384> ZDB-PUB-180418-32
- usp48 (ubiquitin specific peptidase 48): (decreased length) AB + CRISPR1-usp48 ZDB-PUB-210602-5
- zfyve27 (zinc finger, FYVE domain containing 27): (axon morphology) AB + MO1-zfyve27 ZDB-PUB-120514-4; (axonogenesis process quality) AB + MO1-zfyve27 ZDB-PUB-120514-4

Further genes annotated to more specific terms (63):
- dnm1a (dynamin 1a)
- dctn1a (dynactin subunit 1a)
- rgs4 (regulator of G protein signaling 4)
- vwa1 (von Willebrand factor A domain containing 1)
- kif15 (kinesin family member 15)
- ppp1r12a (protein phosphatase 1, regulatory subunit 12A)
- prdm14 (PR domain containing 14)
- igf1ra (insulin like growth factor 1a receptor)
- syn2b (synapsin IIb)
- scgn (secretagogin, EF-hand calcium binding protein)
- mecp2 (methyl CpG binding protein 2)
- mgat1b (alpha-1,3-mannosyl-glycoprotein 2-beta-N-acetylglucosaminyltransferase b)
- tbx6 (T-box transcription factor 6)
- epb41l3a (erythrocyte membrane protein band 4.1 like 3a)
- snx27a (sorting nexin 27a)
- gli2a (GLI family zinc finger 2a)
- pitpnaa (phosphatidylinositol transfer protein, alpha a)
- mir206-2 (microRNA 206-2)
- stk11 (serine/threonine kinase 11)
- notum2 (notum pectinacetylesterase 2)
- stim1a (stromal interaction molecule 1a)
- nckap1 (NCK-associated protein 1)
- ncaldb (neurocalcin delta b)
- nrxn2a (neurexin 2a)
- fignl1 (fidgetin like 1)
- dpysl2b (dihydropyrimidinase like 2b)
- wnt11 (wingless-type MMTV integration site family, member 11)
- col19a1 (collagen, type XIX, alpha 1)
- ntn1a (netrin 1a)
- met (MET proto-oncogene, receptor tyrosine kinase)
- snx27b (sorting nexin 27b)
- rab11bb (RAB11B, member RAS oncogene family, b)
- rnf213a (ring finger protein 213a)
- thsd7aa (thrombospondin, type I, domain containing 7Aa)
- gmppb (GDP-mannose pyrophosphorylase B)
- nrp1a (neuropilin 1a)
- gars1 (glycyl-tRNA synthetase 1)
- tot
- grna (granulin a)
- igf1rb (insulin like growth factor 1b receptor)
- dcc (DCC netrin 1 receptor)
- tbc1d23 (TBC1 domain family, member 23)
- hnrnpr (heterogeneous nuclear ribonucleoprotein R)
- inab (internexin neuronal intermediate filament protein, alpha b)
- agrn (agrin)
- mfn2 (mitofusin 2)
- sema6ca (sema domain, transmembrane domain (TM), and cytoplasmic domain, (semaphorin) 6Ca)
- insm1a (INSM transcriptional repressor 1a)
- sdc4 (syndecan 4)
- dre-mir-22a (microRNA 22a)
- sema5a (sema domain, seven thrombospondin repeats (type 1 and type 1-like), transmembrane domain (TM) and short cytoplasmic domain, (semaphorin) 5A)
- plod3 (procollagen-lysine, 2-oxoglutarate 5-dioxygenase 3)
- fus (FUS DNA/RNA binding protein)
- plxnb1b (plexin b1b)
- tardbpb (TAR DNA binding protein b)
- chodl (chondrolectin)
- hmgn1b (high mobility group nucleosome binding domain 1b)
- tpcn2 (two pore segment channel 2)
- slc1a2b (solute carrier family 1 member 2b)
- chp1 (calcineurin like EF-hand protein 1)
- rapsn (receptor-associated protein of the synapse, 43kD)
- mnx2b
- isl2a (ISL LIM homeobox 2a)
